REACTOME_SLC_MEDIATED_TRANSPORT_OF_NEUROTRANSMITTERS
Homo sapiens, MSigDB 2026.2.Hs, Reactome pathways

SLC-mediated transport of neurotransmitters

Exact source: R-HSA-442660

Members (21):
SLC6A3, SLC6A4, SLC6A1, SLC22A1, SLC6A13, SLC17A6, SLC6A9, SLC25A18, SLC6A19, SLC32A1, SLC17A7, SLC25A22, SLC22A2, SLC6A2, SLC6A11, SLC17A8, SLC6A7, SLC6A20, SLC6A14, SLC6A15, SLC6A5
